# Spondyloepiphyseal dysplasia, Stanescu type

Organism: Homo sapiens
Source: Orphanet rare diseases and associated genes

A rare spondyloepiphyseal dysplasia characterized by progressive joint contractures with premature degenerative joint disease, particularly in the knee, hip, and finger joints. Patients are of normal height and present with gait problems, joint pain, and enlarged joints with joint restriction and contractures. Radiological features include generalized platyspondyly, hypoplastic ilia, epiphyseal flattening with metaphyseal splaying of the tubular bones, and broad, elongated femoral necks with marked coxa valga. Histopathologic examination of cartilage shows PAS-positive cytoplasmic inclusion bodies in chondrocytes.

Associated genes (1):
- COL2A1 (collagen type II alpha 1 chain): disease-causing germline mutation(s), PMID:26183434

Identifier: ORPHA:459051
Parent terms: is a Spondyloepiphyseal dysplasia and spondyloepimetaphyseal dysplasia; is a Type 2 collagen-related bone disorder
